# IMPDH1-related retinopathy

Organism: Homo sapiens
Source: GenCC gene-disease validity submissions

Genes (1):
- IMPDH1 (inosine monophosphate dehydrogenase 1): definitive (autosomal dominant, ClinGen) PMID:11875049 PMID:11875050; strong (autosomal dominant, PanelApp Australia) PMID:16384941

Identifier: MONDO:1040051
